# PMC7017262 F2

Organism: Homo sapiens
Source: Enrichr library PFOCR Pathways 2023
Set type: genes read from a pathway figure of a published paper
Resource: https://pfocr.wikipathways.org/

Genes (10):
- ADAM17 (ADAM metallopeptidase domain 17)
- BAX (BCL2 associated X, apoptosis regulator)
- CSK (C-terminal Src kinase)
- EGFR (epidermal growth factor receptor)
- ERBB3 (erb-b2 receptor tyrosine kinase 3)
- HBEGF (heparin binding EGF like growth factor)
- RAC1 (Rac family small GTPase 1)
- RND2 (Rho family GTPase 2)
- SRC (SRC proto-oncogene, non-receptor tyrosine kinase)
- VAV2 (vav guanine nucleotide exchange factor 2)

Study: PMC7017262
